familial episodic pain syndrome 1
Homo sapiens, Rat Genome Database disease ontology annotations

A familial episodic pain syndrome characterized by onset in infancy of episodic debilitating upper body pain triggered by fasting, cold, and physical stress that has material basis in heterozygous mutation in the TRPA1 gene on chromosome 8q13.

Identifier: DOID:0111729
Synonyms: FAMILIAL EPISODIC PAIN SYNDROME WITH PREDOMINANTLY UPPER BODY INVOLVEMENT; FEPS1; TRPA1-RELATED CONDITION
Parent terms: is a autosomal dominant disease; is a familial episodic pain syndrome
Evidence codes: IAGP association of genotype and phenotype

Genes annotated directly (1):
- TRPA1 (transient receptor potential cation channel subfamily A member 1): IAGP from ClinVar; IAGP from OMIM
